microRNA set: NONMMUG028659
Species: Mus musculus
Database: miEAA, NPInter mature

microRNAs (3):
- mmu-miR-500-3p
- mmu-miR-501-3p
- mmu-miR-320-3p
